GO term: chorismate mutase activity
Species: Nakaseomyces glabratus CBS 138
Database: Gene Ontology annotations
Description: Catalysis of the reaction: chorismate = prephenate.
Identifier: GO:0004106
Parent terms: is a intramolecular transferase activity
Aspect: molecular function
Evidence codes: IEA electronic annotation

Genes annotated directly (2):
- CAGL0K12232g: enables, IEA
- CAGL0M04059g: enables, IEA
